MYOCD
Homo sapiens, miEAA, TransmiR Transcription factors precursor

microRNAs (5):
- hsa-mir-1-1
- hsa-mir-1-2
- hsa-mir-143
- hsa-mir-145
- hsa-mir-206
